microRNA set: DNAJC10
Species: Homo sapiens
Database: miEAA, miRTarBase mature

microRNAs (194):
hsa-miR-3689b-3p, hsa-miR-372-3p, hsa-miR-6717-5p, hsa-miR-675-5p, hsa-miR-3913-5p, hsa-miR-24-3p, hsa-miR-106a-3p, hsa-miR-6833-5p, hsa-miR-7152-5p, hsa-miR-3135b, hsa-miR-3652, hsa-miR-1199-5p, hsa-miR-4738-3p, hsa-miR-4698, hsa-miR-302e, hsa-miR-6731-5p, hsa-miR-585-3p, hsa-miR-3185, hsa-miR-3929, hsa-miR-378j, hsa-miR-4524a-5p, hsa-miR-3926, hsa-miR-8087, hsa-miR-93-5p, hsa-miR-4752,
hsa-miR-6893-5p, hsa-miR-6807-5p, hsa-miR-7157-5p, hsa-miR-103a-3p, hsa-miR-548u, hsa-miR-552-3p, hsa-miR-6788-5p, hsa-miR-6838-5p, hsa-miR-935, hsa-miR-7158-3p, hsa-miR-5581-3p, hsa-miR-8085, hsa-miR-6780a-5p, hsa-miR-7847-3p, hsa-miR-20a-5p, hsa-miR-4531, hsa-miR-424-5p, hsa-miR-519d-3p, hsa-miR-3115, hsa-miR-373-3p, hsa-miR-6506-5p, hsa-miR-21-3p, hsa-miR-548s, hsa-miR-4310, hsa-miR-7151-3p,
hsa-miR-520b-3p, hsa-miR-450b-5p, hsa-miR-4680-5p, hsa-miR-4466, hsa-miR-4478, hsa-miR-7977, hsa-miR-6808-5p, hsa-miR-3690, hsa-miR-3605-5p, hsa-miR-365a-3p, hsa-miR-106b-5p, hsa-miR-16-5p, hsa-miR-5000-3p, hsa-miR-3934-5p, hsa-miR-887-5p, hsa-miR-3689a-3p, hsa-miR-4716-5p, hsa-miR-520c-3p, hsa-miR-3170, hsa-miR-3609, hsa-miR-145-3p, hsa-miR-5683, hsa-miR-221-5p, hsa-miR-497-5p, hsa-miR-4491,
hsa-miR-4436a, hsa-miR-383-3p, hsa-miR-610, hsa-miR-3122, hsa-miR-6507-5p, hsa-miR-3149, hsa-miR-3622b-5p, hsa-miR-6751-3p, hsa-miR-4324, hsa-miR-122b-3p, hsa-miR-30c-2-3p, hsa-miR-4446-5p, hsa-miR-6839-5p, hsa-miR-8053, hsa-miR-520a-3p, hsa-miR-7161-5p, hsa-miR-1-3p, hsa-miR-503-5p, hsa-miR-6867-5p, hsa-miR-619-5p, hsa-miR-4320, hsa-miR-6818-5p, hsa-miR-4786-5p, hsa-miR-302c-3p, hsa-miR-544b,
hsa-miR-6832-5p, hsa-miR-7-5p, hsa-miR-302d-3p, hsa-miR-8063, hsa-miR-539-5p, hsa-miR-1343-3p, hsa-miR-302b-3p, hsa-miR-1268a, hsa-miR-15a-5p, hsa-miR-670-3p, hsa-miR-526b-3p, hsa-miR-329-5p, hsa-miR-512-3p, hsa-miR-646, hsa-miR-4516, hsa-miR-4775, hsa-miR-1306-5p, hsa-miR-574-5p, hsa-miR-185-5p, hsa-miR-4430, hsa-miR-6779-5p, hsa-miR-6878-5p, hsa-miR-107, hsa-miR-615-3p, hsa-miR-940,
hsa-miR-4746-3p, hsa-miR-411-5p, hsa-miR-4254, hsa-miR-642a-5p, hsa-miR-4289, hsa-miR-6783-3p, hsa-miR-3714, hsa-miR-3190-3p, hsa-miR-510-3p, hsa-miR-4635, hsa-miR-6069, hsa-miR-506-5p, hsa-miR-450a-1-3p, hsa-miR-6131, hsa-miR-644a, hsa-miR-6872-3p, hsa-miR-5703, hsa-miR-3140-3p, hsa-miR-4434, hsa-miR-106a-5p, hsa-miR-520d-3p, hsa-miR-520h, hsa-miR-4731-5p, hsa-miR-6513-5p, hsa-miR-302a-3p,
hsa-miR-20b-5p, hsa-miR-4657, hsa-miR-1233-3p, hsa-miR-4302, hsa-miR-4709-3p, hsa-miR-4644, hsa-miR-4306, hsa-miR-645, hsa-miR-17-5p, hsa-miR-5192, hsa-miR-1225-3p, hsa-miR-1273h-5p, hsa-miR-5589-5p, hsa-miR-4668-3p, hsa-miR-6890-5p, hsa-miR-5006-3p, hsa-miR-30b-3p, hsa-miR-5089-5p, hsa-miR-3915, hsa-miR-1200, hsa-miR-3689c, hsa-miR-6855-5p, hsa-miR-4755-5p, hsa-miR-4524b-5p, hsa-miR-365b-3p,
hsa-miR-520g-3p, hsa-miR-8073, hsa-miR-3074-5p, hsa-miR-15b-5p, hsa-miR-548ah-5p, hsa-miR-30c-1-3p, hsa-miR-4284, hsa-miR-4764-5p, hsa-miR-1268b, hsa-miR-203b-3p, hsa-miR-1287-5p, hsa-miR-3928-3p, hsa-miR-520e-3p, hsa-miR-590-3p, hsa-miR-1265, hsa-miR-195-5p, hsa-miR-193b-5p, hsa-miR-3663-5p, hsa-miR-4653-3p
